microRNA set: NCOA6
Species: Homo sapiens
Database: miEAA, miRTarBase mature

microRNAs (8):
- hsa-miR-10b-5p
- hsa-miR-18a-5p
- hsa-miR-224-5p
- hsa-miR-30b-5p
- hsa-miR-33a-5p
- hsa-miR-361-5p
- hsa-miR-374a-5p
- hsa-miR-760
